Transcription factor: SLC2A4RG (SLC2A4 regulator)
Species: Homo sapiens
Database: ChEA3 tissue library, lung
Content: genes co-expressed with the factor in samples of this tissue

Co-expressed genes (300):
SCRIB, SLC25A10, SCAF1, ZNF865, NELFB, RABL6, GIPC1, FBXL19, BOP1, C8orf82, ZNF768, DVL1, TRAF7, ZNF787, HSF1, ZNF598, PPP1R14B, KLF16, TMEM54, NR2F6, RECQL4, DDX54, MGAT4B, AXIN1, ZNF512B,
PLCB3, RPUSD1, GNB2, ABHD16B, RPL8, RPS6KA4, CAPN15, MROH6, NACC1, IRAK1, ATAD3A, PCNX3, SPINDOC, PKP3, CHMP4B, U2AF2, TELO2, BAG6, ZMYND19, CDT1, DYNC2I2, ZNF205, ECI1, CIZ1, SAPCD2,
LRRC45, ALYREF, TPD52L2, MEN1, POLD1, SLC52A2, BTBD2, MZT2B, TMEM250, GMEB2, NAT14, CPTP, VARS1, UBALD1, PTPA, TCF3, SACK1H, PRPF19, ESRRA, HNRNPL, GJD3, GPAA1, HMGA1, AGRN, MEX3D,
TSPAN17, LMNB2, TTLL12, SAMD1, DBNDD1, PRR22, RAB35, SLC25A22, KHSRP, MTA1, CENPB, SART1, MRGBP, LRRC20, CHMP1A, AP1S1, AHCY, SMIM45, PRMT1, TMEM184B, RALY, TRMT61A, TSR3, STRN4, MLST8,
RANGAP1, MYPOP, SCYL1, TBL3, IFRD2, TBC1D10B, CDKN2A, FBRSL1, MRPL12, CANT1, GPS1, SMARCB1, TOR4A, ARHGDIA, PRR12, INTS1, PCGF2, PTBP1, BCL9L, RNF40, FGFRL1, REPIN1, LSR, SOX12, LMTK3,
RAC3, DLST, PXMP2, ISOC2, FAM234A, POLRMT, KRT7, RFNG, CTXN1, CNOT3, PES1, CARM1, ACTN4, KLC2, SSRP1, CDCA5, TEDC2, PPP1R16A, POC1A, PAK4, PPM1G, RPS2, AKT1S1, LSM14B, WIZ,
MICALL1, TK1, CCHCR1, PPDPF, STK25, CDC42EP1, THEM6, SLC33A2, TRIM28, LASP1, DUS1L, MAZ, JPT2, LLGL1, NIPSNAP1, ANAPC2, EIF4G1, PELP1, RAI1, PAQR4, TRIP6, PSMD3, ZBTB12, TRAF4, EMD,
FBRS, PYCR1, RHBDL1, PERM1, TNFRSF12A, CPSF1, RCCD1, PPP4C, CAPN1, ATXN2L, PPP6R1, ZNF777, XAB2, AP2A1, SMPD4, RNF26, PKN1, SETD1A, ARHGEF16, GFER, ISY1-RAB43, SENP3, VGLL1, SH3GLB2, ZNF358,
TPRN, ADRA1B, PGP, RP11-40F6.1, TMUB1, ZNF784, ADRM1, TNNT1, PLK1, TMEM238, CORO1B, SF3A2, CTB-50L17.10, FAAP100, GANAB, ATXN7L3, PANX2, ZNF282, MRPS34, TCOF1, MARK2, EEF1G, NIBAN2, RBM10, RCC1L,
TAF6L, LEMD2, PRRC2A, PUF60, PRSS22, FBL, TRAP1, SSH3, PIK3R2, THAP4, RBM42, SLC35B2, YKT6, HNRNPUL2-BSCL2, FOXM1, KLHL17, CHAF1A, CHPF, TKT, FKBP8, ERCC2, LRRC42, USP5, KRT80, RAVER1,
H2AX, SBF1, SLC29A2, BAIAP2L2, NHSL3, TMEM201, OGFR, UBQLN4, TSEN34, ERF, YDJC, HDGF, SNRPA, ZC3H18, SDF4, NT5DC2, HNRNPA0, DCAF15, IER5L, PTGES2, FSCN1, STUB1, CHERP, MACROD1, C1QTNF12,
PPP2R1A, RBBP8NL, APH1A, EIF3C, RP13-685P2.7, CLUH, HIRA, CCT7, FOXK2, MYBL2, ARFGAP1, MVK, BCAN, ZNF488, SLC27A4, PPP5C, MAGEF1, CEP170B, NLGN2, LARP1, ENTR1, DHRS11, SLC25A1, URM1, E2F1
